Bloc1-related complex (BORC)
Drosophila melanogaster, FlyBase gene groups

Identifier: FBgg0001619

Members (8):
- Blos1 (Biogenesis of lysosome-related organelles complex 1, subunit 1)
- Blos2 (Biogenesis of lysosome-related organelles complex 1, subunit 2)
- BORCS5 (BLOC-1 related complex subunit 5)
- BORCS6 (BLOC-1 related complex subunit 6)
- BORCS7 (BLOC-1 related complex subunit 7)
- CG10681 (uncharacterized protein)
- CG32590 (uncharacterized protein)
- Snapin (SNAP associated protein)
